Organism: Homo sapiens
Source: Harmonizome dataset DEPOD Substrates of Phosphatases
Set type: phosphatase
Association: substrate-phosphatase associations from curation of literature and protein informatics databases
Measurement: association by data aggregation

Genes (6):
- BCAR1 (BCAR1 scaffold protein, Cas family member)
- EZR (ezrin)
- ITGB1 (integrin subunit beta 1)
- KRT8 (keratin 8)
- NUCLEOLIN (nucleolin multifunctional protein)
- STMN1 (stathmin 1)

Set: PTP4A3
protein tyrosine phosphatase type IVA, member 3. This gene encodes a member of the protein-tyrosine phosphatase family. Protein tyrosine phosphatases are cell signaling molecules that play regulatory roles in a variety of cellular processes. Studies of this class of protein tyrosine phosphatase in mice demonstrates that they are prenylated in vivo, suggesting their association with cell plasma membrane. The encoded protein may enhance cell proliferation, and overexpression of this gene has been implicated in tumor metastasis. Alternative splicing results in multiple transcript variants. [provided by RefSeq, Jul 2013] (NCBI Entrez Gene Database, 11156)
Link: http://www.koehn.embl.de/depod/showp.php?gene=PTP4A3
